polymicrogyria
Xenopus laevis, Alliance of Genome Resources disease annotations

A brain disease that is characterized by malformation of the developing brain characterized by abnormal cortical lamination and an unusual folding pattern of the cerebral cortex such that all or part of the brain surface is taken up by an excessive number of small folds (gyri).

Identifier: DOID:0080918
Synonyms: Cerebral Micropolygyria; Cerebral Micropolygyrias; Cerebral Polymicrogyria; Cerebral Polymicrogyrias; Micropolygyria; Micropolygyrias
Parent terms: is a Malformations of Cortical Development, Group III
Child terms with annotated genes: complex cortical dysplasia with other brain malformations 14A (2); bilateral parasagittal parieto-occipital polymicrogyria (1); complex cortical dysplasia with other brain malformations 14B (2)
Evidence codes: IEA electronic annotation

Associated genes (1):
- wdr62.L (WD repeat domain 62 L homeolog): implicated via orthology, IEA based on WDR62 (Hsa)

Further genes annotated to more specific terms (3):
adgrg1.L, adgrg1.S, fig4.L
